Organism: Mus musculus
Source: miEAA, GO Annotations indirect mature

microRNAs (21):
mmu-miR-1187, mmu-miR-1198-5p, mmu-miR-129-5p, mmu-miR-23a-3p, mmu-miR-27a-3p, mmu-miR-297a-5p, mmu-miR-297b-5p, mmu-miR-297c-5p, mmu-miR-298-5p, mmu-miR-377-3p, mmu-miR-466a-5p, mmu-miR-466d-5p, mmu-miR-466e-5p, mmu-miR-466i-5p, mmu-miR-466k, mmu-miR-466l-5p, mmu-miR-466p-5p, mmu-miR-467a-5p, mmu-miR-511-3p, mmu-miR-615-5p, mmu-miR-675-3p

microRNA set: apoptotic process involved in mammary gland involution (GO:0060057)
